Organism: Mus musculus
Source: Alliance of Genome Resources curated wild-type expression
Aspect: anatomical structure

Genes expressed here (85):
- 4933438K21Rik (RIKEN cDNA 4933438K21 gene): (TS21, RNA in situ)
- Acp3 (acid phosphatase 3): (TS20, RNA in situ)
- Aldh1a1 (aldehyde dehydrogenase family 1, subfamily A1): (TS23, RNA in situ) PMID:18393306
- Anxa8 (annexin A8): (TS20, RNA in situ)
- Apcdd1 (adenomatosis polyposis coli down-regulated 1): (TS21, RNA in situ)
- Ar (androgen receptor): (TS24, immunohistochemistry) PMID:15843416
- Atp1b1 (ATPase, Na+/K+ transporting, beta 1 polypeptide): (TS23, RNA in situ)
- Bnipl (BCL2/adenovirus E1B 19kD interacting protein like): (TS20, RNA in situ)
- C130075A20Rik: (TS21, RNA in situ)
- Cebpa (CCAAT/enhancer binding protein alpha): (TS23, RNA in situ)
- Clca1 (chloride channel accessory 1): (TS20, RNA in situ)
- Cldn3 (claudin 3): (TS20, RNA in situ)
- Cldn6 (claudin 6): (TS20, RNA in situ)
- Cldn7 (claudin 7): (TS20, RNA in situ)
- Cmklr2 (chemerin chemokine-like receptor 2): (TS20, RNA in situ)
- Col17a1 (collagen, type XVII, alpha 1): (TS21, RNA in situ)
- Col19a1 (collagen, type XIX, alpha 1): (TS21, RNA in situ)
- Cpm (carboxypeptidase M): (TS21, RNA in situ)
- Crygc (crystallin, gamma C): (TS20, RNA in situ)
- Cxcl14 (C-X-C motif chemokine ligand 14): (TS21, RNA in situ)
- Cyp3a11 (cytochrome P450, family 3, subfamily a, polypeptide 11): (TS20, RNA in situ)
- Dlx1 (distal-less homeobox 1): (TS21, RNA in situ)
- Dlx6os3 (distal-less homeobox 6, opposite strand 3): (TS21, RNA in situ)
- Dsc3 (desmocollin 3): (TS21, RNA in situ)
- Dync1i1 (dynein cytoplasmic 1 intermediate chain 1): (TS21, RNA in situ)
- Efna1 (ephrin A1): (TS21, RNA in situ)
- Elf3 (E74-like factor 3): (TS23, RNA in situ)
- Entpd3 (ectonucleoside triphosphate diphosphohydrolase 3): (TS20, RNA in situ)
- Fbxw2 (F-box and WD-40 domain protein 2): (TS20, RNA in situ)
- Fgfr2 (fibroblast growth factor receptor 2): (TS24, RNA in situ) PMID:20605780
- Foxa1 (forkhead box A1): (TS24, immunohistochemistry) PMID:34074765; (TS20, RNA in situ)
- Foxa2 (forkhead box A2): (TS20, RNA in situ)
- Gata2 (GATA binding protein 2): (TS23, RNA in situ)
- Gata3 (GATA binding protein 3): (TS23, RNA in situ)
- Gja1 (gap junction protein, alpha 1): (TS21, RNA in situ)
- Gjb2 (gap junction protein, beta 2): (TS21, RNA in situ)
- Grid2 (glutamate receptor, ionotropic, delta 2): (TS21, RNA in situ)
- Gstt3 (glutathione S-transferase, theta 3): (TS20, RNA in situ)
- Gucy1a1 (guanylate cyclase 1, soluble, alpha 1): (TS21, RNA in situ)
- Igfbp2 (insulin-like growth factor binding protein 2): (TS21, RNA in situ)
- Il17re (interleukin 17 receptor E): (TS20, RNA in situ)
- Irs4 (insulin receptor substrate 4): (TS21, RNA in situ)
- Isl1 (ISL1 transcription factor, LIM/homeodomain): (TS23, RNA in situ)
- Kcnab1 (potassium voltage-gated channel, shaker-related subfamily, beta member 1): (TS21, RNA in situ)
- Krt14 (keratin 14): (TS24, immunohistochemistry) PMID:15843416
- Krt15 (keratin 15): (TS21, RNA in situ)
- Krt19 (keratin 19): (TS20, RNA in situ)
- Krt5 (keratin 5): (TS21, RNA in situ)
- Krt6a (keratin 6A): (TS21, RNA in situ); (TS20, RNA in situ)
- Krt7 (keratin 7): (TS20, RNA in situ)
- Krt8 (keratin 8): (TS20, RNA in situ)
- Lhfpl3 (lipoma HMGIC fusion partner-like 3): (TS21, RNA in situ)
- Lhx4 (LIM homeobox protein 4): (TS23, RNA in situ)
- Macc1 (metastasis associated in colon cancer 1): (TS20, RNA in situ)
- Mal2 (mal, T cell differentiation protein 2): (TS20, RNA in situ)
- Meis1 (Meis homeobox 1): (TS23, RNA in situ)
- Mki67 (antigen identified by monoclonal antibody Ki 67): (TS23, immunohistochemistry) PMID:15843416
- Mrps17 (mitochondrial ribosomal protein S17): (TS23, RNA in situ)
- Msx2 (msh homeobox 2): (TS21, RNA in situ)
- Ndrg2 (N-myc downstream regulated gene 2): (TS23, RNA in situ)
- Nfib (nuclear factor I/B): (TS23, RNA in situ)
- Nr3c1 (nuclear receptor subfamily 3, group C, member 1): (TS23, RNA in situ)
- Pax9 (paired box 9): (TS23, RNA in situ)
- Pitx2 (paired-like homeodomain transcription factor 2): (TS23, RNA in situ)
- Ptgfr (prostaglandin F receptor): (TS21, RNA in situ)
- Ripk4 (receptor-interacting serine-threonine kinase 4): (TS20, RNA in situ)
- Rtn2 (reticulon 2 (Z-band associated protein)): (TS23, RNA in situ)
- Rtn4 (reticulon 4): (TS23, RNA in situ)
- S100a6 (S100 calcium binding protein A6 (calcyclin)): (TS20, RNA in situ)
- Satb1 (special AT-rich sequence binding protein 1): (TS23, RNA in situ)
- Serpinb3b (serine (or cysteine) peptidase inhibitor, clade B (ovalbumin), member 3B): (TS21, RNA in situ)
- Shh (sonic hedgehog signaling molecule): (TS24, RNA in situ) PMID:20605780; (TS21, RNA in situ) PMID:15843416
- Six6 (sine oculis-related homeobox 6): (TS23, RNA in situ)
- Slc14a1 (solute carrier family 14 (urea transporter), member 1): (TS23, RNA in situ)
- Smoc2 (SPARC related modular calcium binding 2): (TS21, RNA in situ)
- Sostdc1 (sclerostin domain containing 1): (TS21, RNA in situ)
- Sox2 (SRY (sex determining region Y)-box 2): (TS20, RNA in situ)
- Sox7 (SRY (sex determining region Y)-box 7): (TS20, RNA in situ)
- Tfap2c (transcription factor AP-2, gamma): (TS21, RNA in situ)
- Tle4 (transducin-like enhancer of split 4): (TS21, RNA in situ)
- Tspan12 (tetraspanin 12): (TS23, RNA in situ)
- Upk3a (uroplakin 3A): (TS23, RNA in situ)
- Usf1 (upstream transcription factor 1): (TS23, RNA in situ)
- Wnt5a (WNT family member 5A): (TS21, RNA in situ)
- Wnt7a (WNT family member 7A): (TS21, RNA in situ)

Further genes annotated to more specific terms (12):
Ano9, Cyp3a41a, Dbndd2, Dgkk, Dmd, Esr1, Fgf8, Leat1, Osr1, Pgr, Tbc1d8, Wnt4

Structure: epithelium of phallic urethra of male
The epithelium of phallic urethra of male (ephur) (TS:20-TS:24) is derived from cloacal endoderm and derived from the urethral plate epithelium (TS:19). Located within the genital tubercle of male. At TS:20, the urethral plate epithelium has not canalised and only the plate is seen. At TS:21, as the plate begins to canalise and form a tube, it is subdivided into the urethral plate epithelium of male (syn: urethral plate), the bilaminar epithelium located distally, and into the phallic urethral tube epithelium (syn: proximal phallic urethral epithelium) which is the part of the urethral epithelium that has septated into a canalised tube proximally, and it is open at the proximal urethral meatus. The proximal urethral meatus closes in males, a process which begins around TS:23 and is not present in males at TS:25. In females, the proximal urethral meatus remains open to TS:27 (closed by TS:28, P8). The epithelium of phallic urethra of male/female becomes the epithelium of penile urethra/clitoral urethra at TS:25.
Identifier: EMAPA:30467
Parent terms: is a male reproductive system epithelium; part of phallic urethra of male; part of genital tubercle of male
Child terms with annotated genes: proximal urethral meatus of male (13); urethral plate epithelium of male (65); urethral tube epithelium of male (30)
